# hypothalamus

Organism: Mus musculus
Source: TISSUES (Jensen lab), knowledge channel; confidence from 1 to 5
Aspect: BrendaTissueOBO

The ventral part of the diencephalon that forms the floor and part of the lateral wall of the third ventricle. Anatomically, it includes the preoptic area, optic tract, optic chiasm, mammillary bodies, tuber cinereum, infundibulum, and neurohypophysis, but for physiological purposes the neurohypophysis is considered a distinct structure. The hypothalamus may be divided into five regions or areas (area hypothalamica rostralis, area hypothalamica dorsalis, area hypothalamica intermedia, area hypothalamica lateralis and area hypothalamica posterior) or into three longitudinal zones (periventricular zone, medial zone, and lateral zone). The hypothalamic nuclei constitute that part of the corticodiencephalic mechanism that activates, controls and integrates the peripheral autonomic mechanisms, endocrine activity, and many somatic functions, e.g., a general regulation of water balance, body temperature, sleep, and food intake, and the development of secondary sex characteristics. The hypothalamus secretes vasopressin and oxytocin, which are stored in the pituitary, as well as many releasing factors (hypophysiotropic hormones), by means of which it exerts control over functions of the adenohypophysis.

Genes annotated directly: confidence 4, UniProtKB-RC (31):
Bicd1, Bod1l, Cadm2, Cdadc1, Cops8, Dcaf12l1, Emb, Epdr1, Fam81a, Gabrg1, Gal, Gprasp3, Hmg20a, Hrh1, Kcnv1, Map9, Mrpl35, Mydgf, Nars2, Olfm3, Pgap4, Pld4, Prkx, Prune2, Sh3kbp1,
Slc60a1, Susd2, Tcaf1, Tmem125, Trpv4, Zbtb46

Identifier: BTO:0000614
Parent terms: is a endocrine gland; part of diencephalon; part of limbic system
